Organism: Homo sapiens
Source: Harmonizome dataset GO Molecular Function Annotations 2015
Set type: molecular function

Genes (6):
- MAPK8IP3 (mitogen-activated protein kinase 8 interacting protein 3)
- DUSP19 (dual specificity phosphatase 19)
- MAPK8IP2 (mitogen-activated protein kinase 8 interacting protein 2)
- MAPK8IP1 (mitogen-activated protein kinase 8 interacting protein 1)
- SPAG9 (sperm associated antigen 9)
- KSR1 (kinase suppressor of ras 1)

Gene set: map-kinase scaffold activity
The binding activity of a molecule that functions as a physical support for the assembly of a multiprotein mitogen-activated protein kinase (MAPK) complex. Binds multiple kinases of the MAPKKK cascade, and also upstream signaling proteins, permitting those molecules to function in a coordinated way. Bringing together multiple enzymes and their substrates enables the signal to be transduced quickly and efficiently. (Gene Ontology, GO_0005078)
Link: http://amigo.geneontology.org/amigo/term/GO:0005078
